GO term: protein guanylyltransferase activity
Species: Caenorhabditis elegans
Database: Gene Ontology annotations
Description: Catalysis of the reaction: GTP + protein = diphosphate + guanylyl-protein; mediates the addition of an guanylyl (guanosine 5'-monophosphate; GMP group) to specific residues of target proteins.
Identifier: GO:0044600
Parent terms: is a guanylyltransferase activity
Aspect: molecular function
Evidence codes: IBA biological aspect of ancestor

Genes annotated directly (1):
- arch-1 (Protein archease-like): contributes to, IBA
